GO term: adenyl deoxyribonucleotide binding
Species: Canis lupus familiaris
Database: Gene Ontology annotations
Description: Binding to an adenyl deoxyribonucleotide, any compound consisting of adenosine esterified with (ortho)phosphate or an oligophosphate at any hydroxyl group on the deoxyribose moiety.
Identifier: GO:0032558
Parent terms: is a adenyl nucleotide binding; is a purine deoxyribonucleotide binding
Aspect: molecular function
Evidence codes: IEA electronic annotation

Genes annotated directly (1):
- TREX1 (three prime repair exonuclease 1): enables, IEA
